Organism: Caenorhabditis elegans
Source: WormEnrichr library GO Biological Process AutoRIF Predicted zscore
Set type: genes predicted for the term from their co-expression with genes already linked to it

Genes (200):
abt-4, ace-2, acs-5, acy-3, adt-2, alh-3, alp-1, ampd-1, atgp-1, B0303.11, bam-2, bar-1, bas-1, best-14, blmp-1, C05C8.7, C05D12.3, C05D2.8, C14H10.3, C18B2.5, C23H3.2, C34F6.10, C38H2.2, C39H7.4, catp-7,
ceh-18, cest-26, clh-1, cpna-1, cpz-2, ctsa-2, ctsa-3.1, dapk-1, dct-6, deb-1, dec-7, dhcr-24, dhs-3, dlk-1, dnbp-1, dsc-4, eff-1, egl-13, egl-15, egl-19, egl-44, egl-8, eps-8, ets-4, F07A11.4,
F09B12.3, F09F7.5, F13D2.1, F14B8.5, F21D5.3, F43B10.1, F46H5.7, F47G3.1, F49E2.2, F54D1.6, F55H12.3, F56D5.6, F56F10.1, fard-1, fdgt-1, fdr-1, fshr-1, gba-1, gcp-2.1, gei-1, ges-1, gid-2, glt-1, gly-5, gly-6,
gon-1, gon-2, got-1.2, gtl-1, H43E16.1, haf-4, haf-9, hex-2, hif-1, hir-1, hmit-1.3, hpo-34, ifb-1, ifb-2, ifd-1, ifo-1, inx-15, inx-16, ipla-7, itr-1, itx-1, jph-1, K03A11.5, K04A8.1, kcc-2,
kgb-1, kin-2, kin-29, klf-1, klp-4, kola-2, kola-5, let-805, lfe-2, lim-9, lin-18, M04C3.1, mab-31, mans-2, maph-1.1, math-26, mca-2, mct-4, mlk-1, mnr-1, mrp-1, mth-1, ncr-1, ncs-2, ncx-2,
nep-17, nep-2, nep-22, nhr-14, nhr-45, nhr-8, nhx-2, nhx-4, nhx-8, nkb-1, nkb-3, nrfl-1, oac-46, pat-12, pat-2, pbo-4, pcp-1, pcp-3, pde-6, pept-1, pes-7, pgp-3, plc-2, pod-2, ptr-14,
ptr-21, R07E3.1, R09H10.5, rig-6, rskn-2, saeg-1, scav-1, sma-10, sma-5, smp-2, snf-3, soc-2, spin-1, strt-10, T02C5.1, T04B8.5, T08B1.1, T19D12.1, T19D12.6, T21C9.6, T23F2.2, tax-6, tep-1, tmem-135, tmem-24,
tpa-1, trak-1, tre-4, unc-43, unc-52, unc-82, unc-83, unk-1, vab-19, vha-11, vha-20, vha-5, vha-6, wdr-62, xdh-1, Y102A11A.3, Y106G6H.1, Y32F6A.4, Y32F6B.1, Y38F2AR.12, Y43C5A.2, Y54F10AM.8, ZC190.4, zipt-13, zipt-2.1

Set: oligosaccharide metabolic process (GO:0009311)
